Organism: Homo sapiens
Source: ChEA3 tissue library, lung
Content: genes co-expressed with the factor in samples of this tissue

Co-expressed genes (300):
BNC2, IFNWP19, RP11-385M4.2, ANGPTL4, CSPG4, RP11-322A17.1, PPID, NPR2, ITGA5, FOXL1, SYDE1, MOSMO, TRAM2, ANP32BP3, HAS2, WNT5B, SLC35B2, GLYATL3, LARP6, U82695.9, PRRX2, SHISAL1, KRTAP20-2, RP11-58O3.1, RGMB,
SCARA3, BDKRB1, NTF3, FST, SNRPCP15, LOXL1, LOX, SCARF2, CYP26B1, KCTD9, FCF1P4, IFNWP2, TMEM158, IL12A, PXDN, GPR176, DKK3, PEA15, HMGA2, MFGE8, ALX3, FMN2, EHD2, AP2M1, MT2A,
RP11-47F1.1, P3H3, NBPF4, TRIOBP, SMTN, SCN9A, ASB1, CCN3, FGF5, SLC39A13, VASN, MT1L, GDF6, MT1X, ZDHHC8, BAALC, HOXB6, SRM, CORO2B, MXRA8, RP11-758N13.3, C4orf46, TNFRSF11B, SMIM10, EFEMP2,
VEGFC, FGFR1, KLHL9, PDLIM7, FOXD1, PINK1, FRMD6, RP11-1166P10.1, IFNE, EXT1, TPM4, GREM1, HOMER3, CHAC1, SLC52A2, GDF1, HRAS, SGCB, XYLT1, SLC39A7, COL6A2, COPZ2, CHRM2, TSLIG3A, SERPINH1,
ARHGDIA, SLC25A24P1, KCNMA1, AC023908.1, RUSC2, TUBB6, FLNC, LMF2, PLOD1, SEMA7A, CLEC11A, HRCT1, ZNF205, FUT4, BCAR1, ARHGAP23, OR7E39P, RAB11FIP5, CLDN22, RP11-416L21.1, RP5-1068B5.1, RP11-466G12.2, RP11-77P16.1, RPS24P6, TPM2,
KCNG1, CKAP4, RPS24P8, ZNF469, MMP14, NUCLEOLINP2, NT5E, ZNF804A, OR7E43P, INSC, RP11-244F12.1, IKBIP, PGBD1, RHOC, RP11-844P9.2, GYS1, PABPC1P4, CALU, PFKFB1, AC008522.1, KCTD9P4, CLIP3, WIZ, AC093724.2, TMEM256-PLSCR3,
KIF7, SMIM10L2B, IFNA1, CDC42EP3, SEC61A1, GSTT2B, SEC22B, ARSJ, NPIPP1, COL6A1, COL1A1, ADAMTSL1, PLOD3, CH17-478G19.2, MGAT2, TNFRSF12A, GAS6, AC017079.3, COL6A3, SH3RF3, CERCAM, NOMO2, VDAC1P10, SAPCD1, MARVELD1,
COL23A1, PLPPR2, IFNA22P, RTL8C, WNT5A, CDRT15, RCN1, MARCHF4, RIN1, CNRIP1, F2RL2, THBS1, SMURF2, MYL9, TWIST2, MTHFD2P5, ATP8B2, FNDC4, RP11-404P21.9, CLIC4, NBPF6, TIGD5, ZHX3, SLC7A13, MICAL2,
CDH6, INS-IGF2, FKBP10, CSDC2, ZBTB47, LTBP1, PCDHGC5, FAM86FP, PLGLB2, ADAM19, MAGED1, POFUT2, TRNP1, CAVIN1, TPM1, TIMP2, AP2A1, TICAM2, LOXL2, LINC02693, EVI5L, SH2D5, FN1, CLDN11, PGAP4,
NDRG1, HAND2, ZNF521, KIAA1549L, EVA1B, ANO10, TMEM200A, DIRC3, CDRT15P1, RP11-92C4.4, HSD3BP5, REP15, HOXB4, PSMD2, PARVA, ADAMTS2, CCDC85B, PCOLCE, GPAA1P1, PFN1P6, NID2, HMGA1P6, TUBB3, RP11-266K4.1, RHBDF1P1,
ITGB5, STRIP1, ACTN1, COL12A1, HOXB3, RP11-100G15.10, BEND3P3, SNX9, PPP1R9B, KDELR3, FJX1, WDR46, DLGAP4, ALDH1L2, SELENON, ECM1, SRSF9P1, SORBS3, POLDIP2, EPHB2, SEPTIN11, CCL27, MRAS, STC2, RP3-393P12.1,
HOXB2, RAB3B, CSPG4P13, SLC2A10, CNTNAP1, BAIAP2L2, MTCO1P49, AC010642.2, POFUT1, RP11-361A23.3, CSNK2A3, FAP, DIRAS1, NT5DC2, RECK, GALNT5, KCTD11, CYP17A1, ERLEC1P1, CENPBD1P, GLIPR1, OSR1, SSR3, LDHBP1, DOK5

Transcription factor: FOXC2 (forkhead box C2)
